Organism: Drosophila melanogaster
Source: Alliance of Genome Resources curated wild-type expression

Genes expressed here (1):
- Gr22f (Gustatory receptor 22f): (adult stage, in situ reporter) PMID:36692370

Structure: broad bitter-sensing neuron of the labellum S-b
Bitter-sensing gustatory receptor neuron of the labellum that innervates a broadly-tuned bitter sensillum of the labellum belonging to group S-b. They express Gr22f and Gr36a, which are not expressed in other classes of bitter-sensing neurons of the labellum (Weiss et al., 2011).
Identifier: FBbt:00048153
Parent terms: is a bitter-sensing neuron of labellar taste bristle
